# neutrophil mediated immunity

Organism: Canis lupus familiaris
Source: Gene Ontology annotations
Aspect: biological process
Evidence codes: IEA electronic annotation; ISS sequence or structural similarity

Any process involved in the carrying out of an immune response by a neutrophil.

Genes annotated directly (1):
- SLC11A1 (solute carrier family 11 member 1): involved in, IEA; ISS

Genes annotated directly: involved in, IEA (4):
- CARD9 (caspase recruitment domain family member 9)
- KMT2E (lysine methyltransferase 2E (inactive))
- JAGN1 (jagunal homolog 1)
- WDR1 (WD repeat domain 1)

Further genes annotated to more specific terms (8):
TREM1, MPO, F2, STXBP3, ANXA3, PCYOX1L, DAO, STXBP2

Identifier: GO:0002446
Parent terms: is a myeloid leukocyte mediated immunity
Child terms with annotated genes: neutrophil degranulation (3); neutrophil mediated cytotoxicity (5)
